Organism: Homo sapiens
Source: Gene Ontology annotations
Aspect: biological process
Evidence codes: IDA direct assay; IMP mutant phenotype; ISS sequence or structural similarity

Genes annotated directly (7):
- MYC (MYC proto-oncogene, bHLH transcription factor): involved in, ISS
- FOXM1 (forkhead box M1): involved in, IMP PMID:19696738
- FOXO1 (forkhead box O1): involved in, IDA PMID:19696738
- PPIA (peptidylprolyl isomerase A): involved in, IMP PMID:26095851
- GSTP1 (glutathione S-transferase pi 1): involved in, ISS
- IGBP1 (immunoglobulin binding protein 1): involved in, IMP PMID:17438131
- QARS1 (glutaminyl-tRNA synthetase 1): involved in, IDA PMID:11096076

GO term: negative regulation of stress-activated MAPK cascade
Any process that stops, prevents, or reduces the frequency, rate or extent of signal transduction mediated by the stress-activated MAPK cascade.
Identifier: GO:0032873
Synonyms: down regulation of stress-activated MAPK cascade; down-regulation of stress-activated MAPK cascade; downregulation of stress-activated MAPK cascade; negative regulation of p38 MAPK signaling; negative regulation of p38 MAPK signalling; negative regulation of stress-activated MAPK signaling pathway
Parent terms: is a regulation of stress-activated MAPK cascade; is a negative regulation of MAPK cascade; is a negative regulation of stress-activated protein kinase signaling cascade
Regulates: negatively regulates stress-activated MAPK cascade
